Organism: Mus musculus
Source: Alliance of Genome Resources disease annotations
Evidence codes: IEA electronic annotation; TAS traceable author statement

Associated genes (1):
- Rpl5 (ribosomal protein L5): implicated, TAS (Rpl5<Skax23-Jus>) PMID:34464976 | implicated via orthology, IEA based on RPL5 (Hsa)

Disease: Diamond-Blackfan anemia 6
A Diamond-Blackfan anemia that has material basis in heterozygous mutation in the RPL5 gene on chromosome 1p22.1.
Identifier: DOID:0111879
Synonyms: Aase Smith Syndrome 2; Aase-Smith syndrome II; anemia and triphalangeal thumbs; congenital anemia and triphalangeal thumbs; DBA6; hypoplastic anemia-triphalangeal thumbs, Aase-Smith type
Parent terms: is a autosomal dominant disease; is a Diamond-Blackfan anemia
